Organism: Homo sapiens
Source: Orphanet rare diseases and associated genes

Associated genes (1):
- VAC14 (VAC14 component of PIKFYVE complex): disease-causing germline mutation(s), PMID:27292112

Disease: Childhood-onset basal ganglia degeneration syndrome
A rare genetic neurodegenerative disease characterized by sudden onset of progressive motor deterioration and regression of developmental milestones. Manifestations include dystonia and muscle spasms, dysphagia, dysarthria, and eventually loss of speech and ambulation. Brain MRI shows predominantly striatal abnormalities. The disease is potentially associated with a fatal outcome.
Identifier: ORPHA:497906
Parent terms: is a Genetic neurodegenerative disease; is a Rare disorder with dystonia and other neurologic or systemic manifestation; is a Rare neurodegenerative disease
